Organism: Rattus norvegicus
Source: Gene Ontology annotations
Aspect: biological process
Evidence codes: IEP expression pattern; ISO sequence orthology

Genes annotated directly (3):
- Gnb5 (G protein subunit beta 5): acts upstream of or within, ISO
- Rgs9 (regulator of G-protein signaling 9): acts upstream of or within, ISO
- Tent2 (terminal nucleotidyltransferase 2): involved in, IEP PMID:23700402

GO term: dark adaptation
The process by which the rods of the retina gradually become fully responsive to dim light when no longer exposed to bright light.
Identifier: GO:1990603
Parent terms: is a cellular response to absence of light
